PMC6873590 F1
Homo sapiens, Enrichr library PFOCR Pathways 2023

Study: PMC6873590
Set type: genes read from a pathway figure of a published paper
Resource: https://pfocr.wikipathways.org/

Genes (14):
G6PDX, MTHFR, GLDC, MTHFD2, TH, SHMT2, MTHFD1, PGD, SHMT1, PSPH, GAPDH-PS15, MTHFD2L, GAPDH, G6PD
